Organism: Homo sapiens
Source: Enrichr library Cancer Cell Line Encyclopedia
Set type: genes highly expressed in a cancer cell line relative to other lines
Resource: https://portals.broadinstitute.org/ccle/home

Genes (52):
- B4GALT4 (beta-1,4-galactosyltransferase 4)
- BAAT (bile acid-CoA:amino acid N-acyltransferase)
- C11orf86 (chromosome 11 open reading frame 86)
- C5 (complement C5)
- CNNM1 (cyclin and CBS domain divalent metal cation transport mediator 1)
- CPLX2 (complexin 2)
- CPNE4 (copine 4)
- CYP24A1 (cytochrome P450 family 24 subfamily A member 1)
- FGA (fibrinogen alpha chain)
- FGB (fibrinogen beta chain)
- FGG (fibrinogen gamma chain)
- FILIP1 (filamin A interacting protein 1)
- GABRA5 (gamma-aminobutyric acid type A receptor subunit alpha5)
- GIP (gastric inhibitory polypeptide)
- GKN2 (gastrokine 2)
- GLP2R (glucagon like peptide 2 receptor)
- GPRIN2 (G protein regulated inducer of neurite outgrowth 2)
- HS3ST6 (heparan sulfate-glucosamine 3-sulfotransferase 6)
- INSL4 (insulin like 4)
- KRT81 (keratin 81)
- LINC00862 (long independently transcribed non-coding RNA 862)
- LOC100130111
- LOC100268168
- LOC100507540
- LOC201651
- LOC285819 (uncharacterized LOC285819)
- LOC643650
- LOC727924
- MMP24 (matrix metallopeptidase 24)
- MYOCD (myocardin)
- NIPAL4 (NIPA like domain containing 4)
- NPY4R (neuropeptide Y receptor Y4)
- NR0B1 (nuclear receptor subfamily 0 group B member 1)
- P4HA3 (prolyl 4-hydroxylase subunit alpha 3)
- PAQR5 (progestin and adipoQ receptor family member 5)
- PCED1B (PC-esterase domain containing 1B)
- PDE4D (phosphodiesterase 4D)
- PROKR2 (prokineticin receptor 2)
- RND1 (Rho family GTPase 1)
- RSPO3 (R-spondin 3)
- S100A3 (S100 calcium binding protein A3)
- SEC14L4 (SEC14 like lipid binding 4)
- SLC22A3 (solute carrier family 22 member 3)
- SLC51B (SLC51 subunit beta)
- SRC (SRC proto-oncogene, non-receptor tyrosine kinase)
- ST6GAL2 (ST6 beta-galactoside alpha-2,6-sialyltransferase 2)
- TBX18 (T-box transcription factor 18)
- TIMP4 (TIMP metallopeptidase inhibitor 4)
- TM4SF20 (transmembrane 4 L six family member 20)
- TRIML2 (tripartite motif family like 2)
- TRPM6 (transient receptor potential cation channel subfamily M member 6)
- TUBA4B (tubulin alpha 4b)

Gene set: A549 LUNG
